# maturity-onset diabetes of the young type 2

Organism: Homo sapiens
Source: GenCC gene-disease validity submissions

Genes (1):
- GCK (glucokinase): definitive (autosomal dominant, Ambry Genetics); strong (autosomal dominant, Genomics England PanelApp); strong (autosomal dominant, Labcorp Genetics (formerly Invitae)) PMID:19790256 PMID:22335469; strong (autosomal dominant, PanelApp Australia) PMID:19790256

Identifier: MONDO:0007453
